Disease: Hookworm Infections
Species: Mus musculus
Database: Rat Genome Database disease ontology annotations
Description: Infection of humans or animals with hookworms other than those caused by the genus Ancylostoma or Necator, for which the specific terms ANCYLOSTOMIASIS and NECATORIASIS are available.
Identifier: DOID:9006535
Synonyms: Bunostomiases; Bunostomiasis; Hookworm Infection
Parent terms: is a Strongylida Infections
Evidence codes: IEP expression pattern; IMP mutant phenotype

Genes annotated directly (3):
- Il1rl1 (interleukin 1 receptor-like 1): IMP PMID:22329990
- Il33 (interleukin 33): IEP PMID:22329990
- Tff2 (trefoil factor 2 (spasmolytic protein 1)): IMP PMID:22329990
